Gene set: Doctor diagnosed blood clot in the leg (DVT) 6152 5
Species: Homo sapiens
Database: Enrichr library UK Biobank GWAS v1
Set type: genes mapped to variants associated with a trait
Resource: https://www.ukbiobank.ac.uk/tag/gwas/

Genes (19):
- DGKZ (diacylglycerol kinase zeta)
- SURF6 (surfeit 6)
- F5 (coagulation factor V)
- EDEM2 (ER degradation enhancing alpha-mannosidase like protein 2)
- F11 (coagulation factor XI)
- MADD (MAP kinase activating death domain)
- DCAF6 (DDB1 and CUL4 associated factor 6)
- LRP4 (LDL receptor related protein 4)
- BRINP3 (BMP/retinoic acid inducible neural specific 3)
- FGG (fibrinogen gamma chain)
- GRM8 (glutamate metabotropic receptor 8)
- OMA1 (OMA1 zinc metallopeptidase)
- TSPAN15 (tetraspanin 15)
- NUP160 (nucleoporin 160)
- OBP2B (odorant binding protein 2B)
- ZFPM2 (zinc finger protein, FOG family member 2)
- KLKB1 (kallikrein B1)
- ATP1B1 (ATPase Na+/K+ transporting subunit beta 1)
- F2 (coagulation factor II, thrombin)
